autosomal recessive nonsyndromic deafness 12
Mus musculus, Alliance of Genome Resources disease annotations

An autosomal recessive nonsyndromic deafness that is characterized by prelingual onset with severe to profound, stable hearing loss and has material basis in mutation in the CDH23 gene on chromosome 10q22.

Identifier: DOID:0110467
Synonyms: autosomal recessive deafness 12; AUTOSOMAL RECESSIVE NONSYNDROMIC HEARING LOSS 12; DFNB12
Parent terms: is a autosomal recessive nonsyndromic deafness
Evidence codes: IEA electronic annotation; TAS traceable author statement

Associated genes (1):
- Cdh23 (cadherin related 23 (otocadherin)): implicated, TAS (Cdh23<12J>) PMID:20644563; TAS (Cdh23<sals>) PMID:19270079; TAS (Cdh23<Jera>) PMID:21689626 | implicated via orthology, IEA based on CDH23 (Hsa)
